# microvillus membrane

Organism: Homo sapiens
Source: Harmonizome dataset COMPARTMENTS Text-mining Protein Localization Evidence Scores
Set type: cellular component
Association: protein-cellular component associations from automated text-mining of biomedical literature
Measurement: association by text-mining

The portion of the plasma membrane surrounding a microvillus. (Gene Ontology, GO_0031528)

Genes (92):
- ANPEP (alanyl aminopeptidase, membrane)
- SI (sucrase-isomaltase)
- LCT (lactase)
- MEP1A (meprin A subunit alpha)
- MEP1B (meprin A subunit beta)
- DPEP1 (dipeptidase 1)
- LAP3 (leucine aminopeptidase 3)
- DPP4 (dipeptidyl peptidase 4)
- ALPG (alkaline phosphatase, germ cell)
- ALPL (alkaline phosphatase, biomineralization associated)
- ALPP (alkaline phosphatase, placental)
- DPEP3 (dipeptidase 3)
- DPEP2 (dipeptidase 2)
- MMEL1 (membrane metalloendopeptidase like 1)
- TREH (trehalase)
- MME (membrane metalloendopeptidase)
- KEL (Kell metallo-endopeptidase (Kell blood group))
- ENPEP (glutamyl aminopeptidase)
- ENPP7 (ectonucleotide pyrophosphatase/phosphodiesterase 7)
- ENGASE (endo-beta-N-acetylglucosaminidase)
- RHO (rhodopsin)
- XPNPEP3 (X-prolyl aminopeptidase 3)
- XPNPEP2 (X-prolyl aminopeptidase 2)
- PNLIP (pancreatic lipase)
- SCGB2A1 (secretoglobin family 2A member 1)
- GGT1 (gamma-glutamyltransferase 1)
- ASAH2 (N-acylsphingosine amidohydrolase 2)
- MGAM (maltase-glucoamylase)
- EIF3A (eukaryotic translation initiation factor 3 subunit A)
- LIPF (lipase F, gastric type)
- SLC11A2 (solute carrier family 11 member 2)
- PLS1 (plastin 1)
- CBLIF (cobalamin binding intrinsic factor)
- PLAC1 (placenta associated 1)
- MYO1A (myosin IA)
- NPEPPS (aminopeptidase puromycin sensitive)
- LGALS2 (galectin 2)
- XPNPEP1 (X-prolyl aminopeptidase 1)
- ACE (angiotensin I converting enzyme)
- SLC2A6 (solute carrier family 2 member 6)
- HSD17B2 (hydroxysteroid 17-beta dehydrogenase 2)
- LGALS4 (galectin 4)
- CALM2 (calmodulin 2)
- CALM3 (calmodulin 3)
- CALM1 (calmodulin 1)
- CTRB2 (chymotrypsinogen B2)
- CLPS (colipase)
- FTL (ferritin light chain)
- NPR2 (natriuretic peptide receptor 2)
- FTH1 (ferritin heavy chain 1)
- SLC9A3 (solute carrier family 9 member A3)
- CDH23 (cadherin related 23)
- MLPH (melanophilin)
- CTRB1 (chymotrypsinogen B1)
- HSD17B1 (hydroxysteroid 17-beta dehydrogenase 1)
- MOGS (mannosyl-oligosaccharide glucosidase)
- SLC2A9 (solute carrier family 2 member 9)
- ALPI (alkaline phosphatase, intestinal)
- EZR (ezrin)
- TMPRSS15 (transmembrane serine protease 15)
- HSD11B1 (hydroxysteroid 11-beta dehydrogenase 1)
- INS (insulin)
- PRSS58 (serine protease 58)
- ENTPD8 (ectonucleoside triphosphate diphosphohydrolase 8)
- ATP2B2 (ATPase plasma membrane Ca2+ transporting 2)
- MYO7A (myosin VIIA)
- CAVIN2 (caveolae associated protein 2)
- NT5E (5'-nucleotidase ecto)
- ITLN1 (intelectin 1)
- LRP2 (LDL receptor related protein 2)
- GPR148 (G protein-coupled receptor 148)
- LPO (lactoperoxidase)
- ENTPD3 (ectonucleoside triphosphate diphosphohydrolase 3)
- IRF6 (interferon regulatory factor 6)
- SLC30A4 (solute carrier family 30 member 4)
- CPM (carboxypeptidase M)
- SLC20A2 (solute carrier family 20 member 2)
- C1QTNF5 (C1q and TNF related 5)
- SLC46A1 (solute carrier family 46 member 1)
- NHERF1 (NHERF family PDZ scaffold protein 1)
- NPPA (natriuretic peptide A)
- SLC26A2 (solute carrier family 26 member 2)
- LALBA (lactalbumin alpha)
- DNAH8 (dynein axonemal heavy chain 8)
- PTH (parathyroid hormone)
- CSN1S1 (casein alpha s1)
- ALB (albumin)
- SLC26A3 (solute carrier family 26 member 3)
- SPN (sialophorin)
- OPN4 (opsin 4)
- KNG1 (kininogen 1)
- SLC40A1 (solute carrier family 40 member 1)
